GO term: cellular response to alkaline pH
Species: Macaca mulatta
Database: Gene Ontology annotations
Description: Any process that results in a change in state or activity of a cell (in terms of movement, secretion, enzyme production, gene expression, etc.) as a result of a pH stimulus with pH > 7. pH is a measure of the acidity or basicity of an aqueous solution.
Identifier: GO:0071469
Synonyms: cellular response to basic pH
Parent terms: is a response to alkaline pH; is a cellular response to pH
Aspect: biological process
Evidence codes: IEA electronic annotation

Genes annotated directly (1):
- INSRR (insulin receptor related receptor): involved in, IEA
